microRNA set: nuclear lumen
Species: Mus musculus
Database: miEAA, miRPathDB GO Cellular component mature

microRNAs (8):
- mmu-miR-100-3p
- mmu-miR-1932
- mmu-miR-3080-3p
- mmu-miR-369-5p
- mmu-miR-450a-5p
- mmu-miR-532-5p
- mmu-miR-7085-3p
- mmu-miR-713
